Set: Spleen-nk Cell
Species: Homo sapiens
Database: Enrichr library Tabula Sapiens
Set type: marker genes of a cell type
Resource: https://tabula-sapiens-portal.ds.czbiohub.org/

Genes (100):
RPL6 HLA-A RPS7 FAU S100A4 RPS8 CXCR4 ZFP36 SRGN RPL8 NKG7 TSC22D3 MYL12A RPS6 EEF1A1 RPS28 KLRD1 RPS14 HLA-E PTMA BTG2 CCL4 AREG RPL34 MT-CO3
RPS27A CYBA ZFP36L2 RPS4X DDIT4 GNLY RPL39 MT-CO2 RPL36 MT-CO1 RPL11 FOS MT-ND3 MT-ATP6 RPL21 CD69 PPP1R15A RPL29 RPL32 BTG1 RPS19 JUN MT-ND1 MT-ND4 RPL19
RPL3 B2M RPS2 MT-ND2 DDX5 RPS23 RPS18 NFKBIA RPS21 TNFAIP3 JUND ACTG1 CALM1 PFN1 RPL14 DUSP2 TPT1 RPL35A EIF1 RPL41 HLA-B CCL3 RPL18 GZMB RPL28
RPL37A HLA-C RPS13 FTH1 MT-ND5 RPLP1 RPS27 IER2 FTL RPS15 MT-CYB RPL37 RPL12 RPL30 RPS3A RPLP2 RPS24 RPL18A RPS3 RPL7A TMSB4X TMSB10 RPS29 RPS15A H3-3B
